# hsa-miR-548an

Organism: Homo sapiens
Source: Harmonizome dataset TargetScan Predicted Conserved microRNA Targets
Set type: microRNA
Association: target gene-microRNA associations predicted using conserved miRNA seed sequences
Measurement: association by computational motif search

Genes (1165):
IGF2R, NKIRAS1, UBA2, TM9SF1, B4GALT1, PSPC1, SMG7, GALNT1, KIF14, ARHGEF26, RFX6, SENP5, ANKRD12, NCBP2, PITPNM3, GOLGA3, ARPC3, METAP2, PAPOLA, RCAN2, BEX3, HS6ST2, LRRC7, TMEM35B, SEL1L,
CCSAP, NCAM1, CPLANE1, RBFOX2, MLF2, VCL, ISY1-RAB43, PARM1, HECTD2, TFPI2, DIPK2A, RAB43, ING3, ZNF639, GRAMD1C, TUBGCP3, PTPN14, CASD1, HELZ, CERS2, H2AZ1, VAPB, VAPA, AGO3, TET2,
ATP8B2, MCC, BHLHE40, ATP1B2, LCORL, CILP, NETO1, ARL5B, PLPP6, OSTC, PIM1, MRTFB, CALM2, SLC25A36, NFYB, INSM1, LAPTM4A, DLL1, TM9SF4, PAPPA, MXD1, AXIN2, INTS2, PPARGC1A, ZNF207,
SOX8, SHC3, EIF4A2, MBD2, PAK2, TFEB, SLC9A2, CYP4V2, RNF144B, SPATA13, OSTM1, CDYL, PDE2A, PIH1D1, CLIC5, AGO4, ASH1L, FUNDC2, ABRAXAS2, CCNYL1, ETV5, ETV6, TMC7, PLP2, ARPP21,
ZNF614, GLUD1, FNBP4, INHBE, RAB11FIP1, ITPR1, DUSP18, PCMTD2, DDX3X, KAT6B, SLC7A14, AHRR, KCNT2, ANKRD6, RUFY3, PPDPFL, CTDSP2, NRG1, YME1L1, TMEM128, PER2, SDF4, CEP19, PALLD, GATA6,
SLC18A2, H6PD, SOS1, BLOC1S6, KLHL42, CNPY2, PIK3C2A, PUS7, PXDN, STAG1, TMEM70, ARHGEF19, HINFP, FABP3, RNF168, CDH6, SRSF6, TXLNG, RER1, SLC12A5, RAB3B, TRPC5, KLHL15, PBLD, RABGEF1,
USP15, PARD3, ARNT2, DACT1, NPAS4, TRPM3, TMEM45B, PCGF3, MCU, AP4S1, NRN1, ARL8B, PPP6C, CRKL, TSEN54, MANEA, GIT2, NR4A1, FAM110B, STK36, PPP4R3A, ESRRG, ERBB4, HNRNPA2B1, PPM1B,
EPB41L3, CLMP, SMIM17, BCOR, TMED7, SVIP, GXYLT1, NR2C2, EML1, EFNA1, GFAP, LRCH1, RAP2C, MIER3, BID, PHTF2, NOTCH1, SHISA9, NIPAL3, KLF5, SCML4, CDHR3, RAP1B, ABHD17B, TMEM181,
CCNJ, MMD, JPH3, ATL3, PTBP3, GDAP1L1, PFKFB3, LGI1, CTNNB1, APLN, TMEM26, UCK2, PAK5, GLS, HEBP2, SRPK2, FXR2, GATAD2A, FOXP1, YTHDF2, MYCN, NUDT18, CACNB4, TENT5D, CUL2,
LRRC8C, RNF144A, AGPS, TRIM9, TSPYL1, ANTXR1, SLC29A1, KLHDC10, TSKU, IMPACT, ITPKB, A1CF, CORIN, KMT5A, SP1, EVI5, YWHAZ, ZNF200, MAGI1, PHACTR1, PTPN11, FOXF1, FGF14, ASCL1, ARHGAP32,
ZDHHC9, CELF6, WASL, NEMP2, STK24, KAT6A, TMEM47, GTF2I, SATB2, DAG1, AFF3, FAM91A1, ZYG11B, RSAD2, FZD3, LIMS1, ZFYVE16, STX7, GADL1, CBLB, ATP11C, SERTAD2, JADE1, BMPR1A, PPP3CA,
ZFP42, PCED1B, B4GALT5, PPP1R3D, CDCP1, MARVELD2, TMEM127, POLQ, POM121C, CDH9, ELAVL1, E2F2, IVNS1ABP, IQGAP1, TMEM196, PRRC2C, MPHOSPH8, POC1B, MOB4, CYTH3, HSPE1-MOB4, ADNP2, POM121, PTPRZ1, EIF3A,
EN2, SETD7, RNF135, PARP16, DCTD, CNN3, MREG, KDELR1, BCL9L, BBX, PRELID3B, PAPOLG, GTF2IRD1, RBL1, PAQR9, RAPGEF5, USP9X, SLC38A1, FCHSD2, TAPBPL, SLITRK4, CSPP1, TFDP2, PTBP2, CECR2,
INPP5D, VPS37A, TENM1, CACYBP, DENND4C, MYO1E, URB2, ALCAM, SBNO2, THAP4, NAMPT, APH1A, ILF3, ARHGAP44, SLC38A2, GLB1L3, FSHR, ANKLE2, PALM2AKAP2, DSEL, CASK, TET1, SNAI2, OSBPL10, DBNL,
EPS8, ZNF236, ARPC1B, NIPA1, TOX3, RCC1L, CREBBP, MOSPD1, C1GALT1, ADAM19, PCSK9, NRP2, WNK3, MXRA7, DENND1B, FLVCR1, UBE4A, AK3, USP37, KCNH8, MYCL, SNX18, NR4A2, CBL, ATP1A1,
NRXN1, ATMIN, GPR137C, GPR158, CELF1, SRF, TAF1A, APH1B, FBXO11, SYNCRIP, USP14, CHSY1, RAB22A, SYN3, NEK9, PITPNA, NDC1, ATL2, SPIN1, SLC25A28, GORASP1, VAMP3, ATPAF1, DEPTOR, ID2,
ST3GAL3, USP45, BEND4, SLC4A7, MTUS1, SMAD2, SEC22A, CNOT6L, GNG10, DNAJC25-GNG10, PCLO, POLR2A, LIN28B, HIVEP1, FBXO22, SFT2D2, ZFHX4, INSYN2A, ZNRF3, CCDC3, JUN, CCDC80, HYCC2, ARRDC4, TGFBR2,
C1orf198, ZDHHC6, ISG20L2, GOLGA1, SIN3A, RB1CC1, ECI2, HIVEP3, FAM13B, PDE4B, SYT1, SIPA1L1, ROCK1, CTXN1, REEP1, KIF1B, RANBP10, GRM1, SRPRB, KLHL24, ENOPH1, CD200, CEP68, ZIC3, ATAD2B,
PLCB1, ZMPSTE24, MYOCD, SLC9D1, JMY, MED12L, CHD1, AGFG1, PLP1, RAB2B, COA7, HP1BP3, NUP50, RAB11FIP2, SMARCA5, CERT1, VAT1, ATP2B2, IQGAP2, ITGB1, KCNK2, FBXO38, AMER2, CIAO1, PTPN1,
LBR, CSMD1, RIMBP2, CPNE3, SAP18, SLC35D1, NHLRC3, HIVEP2, CSTF2T, TFAP4, LSAMP, SLC37A1, SDF2L1, MIEF1, WDR44, ANXA4, ZNF569, MID2, MFAP3, ZBTB44, G3BP2, ZMAT1, INSIG2, RBM24, DHX15,
GABRE, SLITRK6, PEG3, TSHZ3, SPEN, UBE2N, IQCK, SLF2, PI4K2B, TMOD1, SEZ6L, TIAL1, POGZ, CPA4, NSUN2, MYLIP, CDH2, CTNND2, GRSF1, MAP3K1, AFF1, RPS6KA1, ZNF189, NR3C1, VIM,
FPGS, STK26, C2orf69, AP3B1, SAMD12, INTS6L, CC2D1B, DYNC1I1, KIAA1958, MAT2A, NAV2, PRPS1, GLIS2, SLC30A7, ARMC1, UNC13A, PIK3CD, ORC2, RBMS1, SUMO3, ADRA2A, MTCH2, SYPL1, MANBAL, ATXN10,
GALNT12, VPS35, KCTD7, TRIB3, SUMF1, MTX3, GPD1L, TUB, VAMP4, CLSTN2, TPST1, VPS4A, NEXMIF, GSTK1, UBE2E3, VCAN, CHP1, SH3GLB1, KIF3A, KPNA3, PRPF3, NEUROD1, PDZD4, MAL2, SOCS6,
PRPF38B, ACACA, UBE2D4, ALDH1L2, JPH4, ZFP36L2, SENP1, SLC35G1, NEDD4, KIAA1210, DPYSL2, CCDC88A, MIB1, MEX3C, ZNF770, TRIM32, KIAA1328, ENDOD1, CALD1, XPO4, ANKRD44, SIGLEC1, SLC16A9, CLIP4, SLC9A9,
SH2B3, CNEP1R1, USP7, IFT56, LHFPL2, VPS39, LHX6, PRDM13, SREBF1, RPS6KA4, SHC1, ASPHD2, PTPRJ, SGK1, MTMR10, ZSCAN30, ATP7A, ADGRL4, SMARCC1, BEAN1, MIDEAS, SERINC1, H1-7, ZNFX1, ACTR1A,
USP30, SNX16, SUCO, POFUT3, GMNC, PKN2, TAL1, SYNJ2BP, HES5, TRIM36, ZSWIM6, MEX3B, CS, ADORA2A, ZNF609, RGS4, CXADR, CSRNP3, PRKD1, BAIAP2, AGBL4, PRDM11, ARRDC3, CD2BP2, GRIA1,
ZNF45, MAP7D3, LOC100507462, UFL1, FAT2, FCHO2, TMEM132D, CCDC14, NYNRIN, KCNQ3, CLDND1, CBX7, ZKSCAN2, COQ9, QKI, MPPED2, UBN1, NTM, PCNX1, CSF2RB, ARHGAP28, ZMYND11, UBR5, PCGF2, SLC23A3,
SNX1, EML6, HAPLN1, GSN, MYH9, TMEM33, TEAD1, RFC1, CAMK2A, TM7SF3, EDA2R, MACO1, CTDSPL, NME4, HES7, SLC33A1, FKBP1A, CBLL1, ENTPD1, RFX4, CDC42SE2, ZFAND5, KAT7, SEMA6A, PTP4A1,
ARHGAP19, ALX4, SSX2IP, PLEKHF1, FAM20C, CDON, KIF26A, FSCN1, CALCR, CNOT6, BARX2, CMIP, CEP85L, FMR1, RIC8B, GNG2, MSRB3, CLCF1, TSHZ1, TDRD6, TOM1, RING1, FAM76B, PTDSS1, MAPK4,
AK4, FAM114A1, EIF3B, BMP6, RASSF8, ERC1, FAM171A1, ITPR2, RTL8C, EIF4B, NAPEPLD, FRZB, SMCO4, LITAF, SMAP2, SPOPL, SRGAP1, BCL6, SNTA1, RCC1, SLC19A2, GPD2, SGCZ, SEPTIN9, MBD6,
CUL3, SLC12A6, PHF20L1, DLX2, RICTOR, TECPR2, SNX30, ERCC2, NR2C2AP, FZD4, SS18L1, KLHL21, NRG2, GMFB, CAPNS1, TBL1XR1, SHC4, SLC7A1, NFYA, SOS2, FAM120C, PICK1, VPS37D, TCF3, RHOG,
ABCA1, KLLN, EIF5, SLC12A2, MTSS1, ZNF687, CPEB1, TLE5, MTA2, NRAS, CYB5R3, STIMATE, DLST, ELOVL7, ADCY6, PEBP1, PIK3R1, TGFBR1, TRIM66, PHKA1, KIF13B, NR1D2, NHSL3, GLG1, TANC2,
SASH1, NFIB, SELENOT, PHOX2B, ARHGEF37, CREB3L2, DAPK1, HDAC4, PIP4K2A, C9orf72, DSG2, CREBL2, HMGXB3, FNBP1, NTRK2, ITPRIP, FAM133B, DNAJC14, IGSF11, CRY2, FAM131B, LASP1, RAD23B, AMMECR1, ANTXR2,
PREPL, GYS1, TNFAIP3, NR3C2, FAM133A, DUSP3, RNF125, RELCH, NAP1L1, CD151, SP7, SIX4, ZMAT3, TLE4, SH3PXD2A, OAF, SCN7A, RTL8A, LSM10, JADE2, PIM3, TBKBP1, SLC31A1, SLAIN2, ESYT1,
GNA12, EIF2S1, SNTB2, KIAA0232, RTL8B, TMEM260, NRP1, UBALD2, EGR1, TMEM50B, FAM20B, GPR12, SYNC, GRK3, ARIH2, ST18, MSL1, ST8SIA2, RNF114, CIT, GIGYF2, FBXO34, PTPA, CASC3, SNX13,
ZNF346, TSC22D4, ATP8A1, JAG1, CDC42EP3, CALU, GRIN3A, KLHL3, SMAD5, FBXL18, CSRP1, NFASC, MGA, AP1S1, FBXO42, CBX2, UHRF1, KIAA1549, LRATD1, GALNT10, VEZF1, ZDHHC8, PHF19, NAA50, GAL3ST3,
ACAN, RPH3AL, CRTAP, UBE2L3, EPN2, SDK1, SH3RF3, LDLRAP1, DCUN1D5, IPCEF1, HS2ST1, NKAIN2, SFRP2, MAPK1, MAFG, RASSF3, YTHDF3, KCNQ5, BTG2, TPCN1, SERINC5, MATN1, MMP16, RHOU, SIRT6,
FOSL2, GRB2, PRR14L, ITGA10, MTCP1, ATRX, TRAPPC10, AQP1, GPT2, MID1IP1, SGPP1, EMC10, MLXIP, ERBIN, FAR1, BAZ2B, HMGB3, MRAS, DNAJC16, FOXO4, PGM2L1, LMO3, MARK2, BCL2L13, AFF4,
ABHD2, TBC1D20, AK2, FGFR3, ARHGEF17, TMF1, ELL, RBM47, IGF1R, DYRK2, LIMD2, GPATCH8, CUX1, ZNHIT6, NFAT5, SGMS1, EIF4EBP2, DLL4, CALN1, DPF2, SPRY3, RCAN1, PTPN3, RAB8B, TMED10,
FURIN, FAM76A, PAM, SPTY2D1, UBE2G1, MAP3K13, PCDH7, OSBPL8, EDEM1, ATP11A, GAPVD1, TAB3, PRKCE, TLCD4, SRGAP3, TMEM64, ATXN1L, PDE5A, TNRC6B, TRIM67, PELI2, STK38L, ABCD1, PIKFYVE, SIK2,
USP24, BAK1, ST3GAL1, TTC7A, MAML1, FAM219A, SPTBN4, CDC14B, ZRANB1, NMT1, NUFIP2, PRTG, SMARCD1, LMAN2L, ZSWIM5, RAB11FIP5, VSIG10, AMMECR1L, WIPI2, TAOK1, SORL1, TBC1D30, SAMD4A, RAB5B, KPNA1,
ANKRD13C, TTC39A, AAK1, ATCAY, NOTCH2, ZNRF1, TP53INP2, SDK2, ETNK1, ATF7, SLC6A8, MMS22L, WIPF1, SYT14, NEBL, CARHSP1, ZHX3, PLEKHM1, SBNO1, LRRC8B, DTX4, PPP1R16B, RIMKLA, SLC24A2, PURB,
AGPAT5, RASSF5, LAMC1, MTDH, SEPTIN11, ASPNAT, ZC3HAV1, NFIA, AMER1, CHST11, CAMTA1, BACH2, MOB3B, PANK1, SYNPO2, MOB1B, SPRED1, KIF3B, APBB2, CEP350, RNF19A, ZBTB47, VANGL2, SLCO3A1, PLEKHA6,
UBN2, MYO5B, VPS53, TADA2B, ZBTB41, RC3H1, RAB11FIP4, NEGR1, BMF, WIPF2, CBX5, CTNND1, LPP, MAP3K2, STRN, AMOT, ASB8, PPP6R1, ST8SIA4, RHOQ, RBM12, SGSM2, STARD8, KCTD12, PTAR1,
ACVR2B, GPAM, ZXDC, IKZF1, IKZF2, C1orf21, LRP8, EPHA10, CSNK1D, FBXW2, ZSCAN25, SH3BGRL2, GDA, ANKIB1, IPMK, FBXO41, CPD, SLC5A3, SEMA3D, DHDDS, HIP1, LDLRAD4, QSER1, XYLT1, GPR26,
CDK6, PAN3, MTF1, DCC, PDE10A, CCDC71L, ZNF697, SELENOI, GNAI3, DDHD1, UBFD1, CREB5, SMAD4, ATP2B4, POU2F1, KCNA1, RIMS3, FAF2, ADAT2, SEMA5A, TENT5C, INO80D, MYLK4, CTC1, KPNA6,
PLEKHM3, SMC1A, PTPRT, C2orf68, RLIM, SGPL1, IRGQ, BCLAF3, SSTR1, FGD6, NOL4L, SLC25A53, RBM8A, USP13, MLEC

Link: http://www.targetscan.org/cgi-bin/targetscan/vert_70/targetscan.cgi?mirg=hsa-miR-548an
